er body
Homo sapiens, Harmonizome dataset COMPARTMENTS Text-mining Protein Localization Evidence Scores

A novel compartment found in plant cells that is derived from the ER. The structures have a characteristic shape and size (10 mm long and 0.5 mm wide) and are surrounded with ribosomes. They have been found in Arabidopsis thaliana and related Brassicaceae species. (Gene Ontology, GO_0010168)

Set type: cellular component
Association: protein-cellular component associations from automated text-mining of biomedical literature
Measurement: association by text-mining

Genes (7):
- GCGR (glucagon receptor)
- RHOD (ras homolog family member D)
- KDELR1 (KDEL endoplasmic reticulum protein retention receptor 1)
- GSS (glutathione synthetase)
- SERPINB1 (serpin family B member 1)
- XBP1 (X-box binding protein 1)
- GCG (glucagon)
